Disease: Renal-Hepatic-Pancreatic Dysplasia 2
Species: Homo sapiens
Database: Rat Genome Database disease ontology annotations
Identifier: DOID:9001222
Synonyms: RHPD2
Parent terms: is a renal-hepatic-pancreatic dysplasia
Evidence codes: IAGP association of genotype and phenotype

Genes annotated directly (1):
- NEK8 (NIMA related kinase 8): IAGP from ClinVar; IAGP from OMIM; IAGP from ClinVar PMID:17576681; 4 more
